Organism: Homo sapiens
Source: MSigDB 2026.2.Hs, GO biological process

Members (6):
AIFM1, HCN2, SCNN1A, SCNN1B, SCNN1D, SCNN1G

Gene set: GOBP_CELLULAR_RESPONSE_TO_ALDOSTERONE
cellular response to aldosterone
Exact source: GO:1904045
